# 18S rRNA (adenine(1779)-N(6)/adenine(1780)-N(6))-dimethyltransferase activity

Organism: Xenopus laevis
Source: Gene Ontology annotations
Aspect: molecular function
Evidence codes: IEA electronic annotation

Catalysis of the reaction: 4 S-adenosyl-L-methionine + adenine(1779)/adenine(1780) in 18S rRNA = 4 S-adenosyl-L-homocysteine + N(6)-dimethyladenine(1779)/N(6)-dimethyladenine(1780) in 18S rRNA.

Genes annotated directly (1):
- dimt1.L (DIM1 rRNA methyltransferase and ribosome maturation factor L homeolog): enables, IEA

Identifier: GO:0052909
Parent terms: is a rRNA (adenine-N6,N6-)-dimethyltransferase activity
